Relations of Homo sapiens NT5DC2 in curated interaction databases, through Pathway Commons

NT5DC2 interacts with AARS2 (BioGRID) [PMID 34079125]; ACAD9 (BioGRID) [PMID 32877691]; ATOH1 (BioGRID) [PMID 27542412]; AUH (BioGRID) [PMID 32877691]; BIRC3 (BioGRID) [PMID 30948266]; BRD1 (BioGRID) [PMID 31753913]; BRSK1 (IntAct/BioGRID) [PMID 32707033]; C1QBP (BioGRID) [PMID 32877691]; C9orf78 (BioGRID) [PMID 35241646]; CAPZB (BioGRID) [PMID 35271311]; CDC42 (BioGRID) [PMID 31871319]; CFTR (IntAct) [PMID 36012204]; CISD3 (BioGRID) [PMID 27499296]; CLPP (BioGRID) [PMID 32628020]; CMTR1 (BioGRID) [PMID 35831314]; COQ9 (BioGRID) [PMID 27499296]; COX8A (BioGRID) [PMID 34079125]; CS (BioGRID) [PMID 32877691, 34079125]; CSNK2A2 (BioGRID) [PMID 35271311]; CUL3 (IntAct/BioGRID) [PMID 21145461, 35563538]; DUSP13A (BioGRID) [PMID 27432908]; DUSP13B (BioGRID) [PMID 27432908]; EGFR (BioGRID) [PMID 24797263]; EGLN3 (BioGRID) [PMID 26972000]; EMILIN1 (BioGRID) [PMID 33961781].
NT5DC2 interacts with ESR2 (BioGRID) [PMID 29509190]; ETFRF1 (IntAct/BioGRID) [PMID 27499296, 28514442, 33961781]; EXD2 (BioGRID) [PMID 32877691]; FASTKD5 (BioGRID) [PMID 32877691]; FHIP2B (IntAct) [PMID 34882091]; FMC1 (BioGRID) [PMID 27499296]; GATD3 (BioGRID) [PMID 32877691]; GFM1 (BioGRID) [PMID 32877691]; HECTD1 (BioGRID) [PMID 33711283]; HIF1AN (IntAct/BioGRID) [PMID 26972000]; HINT2 (BioGRID) [PMID 32877691]; HSCB (IntAct/BioGRID) [PMID 28380382, 33957083]; HSPB2 (IntAct/BioGRID) [PMID 26465331]; HSPD1 (IntAct/BioGRID) [PMID 29568061]; IL25 (BioGRID) [PMID 33961781]; IMMP1L (IntAct/BioGRID) [PMID 31617661]; IMMP2L (IntAct/BioGRID) [PMID 31617661]; KIF14 (BioGRID) [PMID 31586073]; KLHDC9 (IntAct/BioGRID) [PMID 28514442, 33961781]; LIG1 (BioGRID) [PMID 35831314]; LRPPRC (BioGRID) [PMID 32877691]; LRRK2 (IntAct) [PMID 31046837]; MAD2L2 (BioGRID) [PMID 30154076]; MAPT (BioGRID) [PMID 36634849]; MCM2 (BioGRID) [PMID 25963833].
NT5DC2 interacts with MCUB (BioGRID) [PMID 32877691]; MCUR1 (BioGRID) [PMID 32877691]; MDH2 (BioGRID) [PMID 32877691]; METTL15 (BioGRID) [PMID 32877691]; METTL17 (BioGRID) [PMID 32877691]; MRM1 (BioGRID) [PMID 33961781]; MRPL11 (BioGRID) [PMID 32877691]; MTERF3 (BioGRID) [PMID 32877691]; MTG1 (BioGRID) [PMID 32877691]; MTG2 (BioGRID) [PMID 32877691]; MTIF2 (BioGRID) [PMID 32877691]; MTRES1 (BioGRID) [PMID 32877691]; MTRF1L (BioGRID) [PMID 32877691]; NDUFS7 (BioGRID) [PMID 33961781]; NME4 (BioGRID) [PMID 27499296]; NR2C2 (BioGRID) [PMID 30463901]; NR4A1 (BioGRID) [PMID 33087562]; NSUN2 (BioGRID) [PMID 35831314]; NT5DC3 (IntAct/BioGRID) [PMID 28514442, 33961781]; NTRK1 (BioGRID) [PMID 25921289]; PDHA1 (BioGRID) [PMID 34079125]; PDK1 (IntAct/BioGRID) [PMID 29568061]; PDS5B (BioGRID) [PMID 35831314]; PLEKHA4 (BioGRID) [PMID 31091453]; PMPCA (BioGRID) [PMID 32877691].
NT5DC2 interacts with PMPCB (BioGRID) [PMID 32877691]; POLDIP2 (BioGRID) [PMID 28561026]; POU5F1 (BioGRID) [PMID 26687479]; PRKN (BioGRID) [PMID 35256949, 35509820]; RCHY1 (BioGRID) [PMID 34091597]; RECQL4 (BioGRID) [PMID 29229926]; RHOG (BioGRID) [PMID 31871319]; RHOH (BioGRID) [PMID 31871319]; RHOJ (BioGRID) [PMID 31871319]; RHOU (BioGRID) [PMID 31871319]; SEC24C (BioGRID) [PMID 35831314]; SHTN1 (BioGRID) [PMID 35831314]; SIRT4 (IntAct) [PMID 25525879]; SSBP1 (BioGRID) [PMID 32877691]; STAU1 (BioGRID) [PMID 30948266]; SURF6 (BioGRID) [PMID 33961781]; TACO1 (BioGRID) [PMID 32877691]; TBRG4 (BioGRID) [PMID 32877691]; TERF2 (BioGRID) [PMID 20811636]; TFG (BioGRID) [PMID 35831314]; TIPARP (BioGRID) [PMID 35439318]; TIPRL (BioGRID) [PMID 35831314]; TNS2 (BioGRID) [PMID 28675297]; TOLLIP (IntAct/BioGRID) [PMID 21903422]; TRAF1 (IntAct) [PMID 14743216].
NT5DC2 interacts with TRAF2 (IntAct) [PMID 14743216]; TRAP1 (BioGRID) [PMID 34079125]; TRIM27 (BioGRID) [PMID 33993634]; TRIM33 (BioGRID) [PMID 31753913]; TRIM66 (BioGRID) [PMID 31753913]; TRIM67 (BioGRID) [PMID 36215168]; TRMT10C (IntAct) [PMID 18984158]; TRMT61B (IntAct/BioGRID) [PMID 29568061]; TRUB2 (BioGRID) [PMID 32877691]; TSFM (BioGRID) [PMID 32877691]; TSG101 (IntAct) [PMID 19549727]; TSNAX (IntAct/BioGRID) [PMID 26496610]; TUFM (BioGRID) [PMID 32877691]; TULP3 (BioGRID) [PMID 33187986]; UFL1 (BioGRID) [PMID 32807901]; UPF1 (BioGRID) [PMID 35831314]; XPNPEP3 (BioGRID) [PMID 27499296]; ZC2HC1A (BioGRID) [PMID 35831314]; ZNF444 (BioGRID) [PMID 33961781].